Organism: Gallus gallus
Source: Gene Ontology annotations
Aspect: biological process
Evidence codes: IBA biological aspect of ancestor; IEA electronic annotation

Genes annotated directly (4):
- ELAC2 (elaC ribonuclease Z 2): involved in, IEA
- PTCD1 (pentatricopeptide repeat domain 1): involved in, IBA; IEA
- SSB (Sjogren syndrome antigen B): involved in, IEA
- TRMT10C (tRNA methyltransferase 10C, mitochondrial RNase P subunit): involved in, IEA

Further genes annotated to more specific terms (1):
TRNT1

GO term: tRNA 3'-end processing
The process in which the 3' end of a pre-tRNA molecule is converted to that of a mature tRNA.
Identifier: GO:0042780
Synonyms: tRNA 3' processing
Parent terms: is a tRNA processing; is a RNA 3'-end processing
Child terms with annotated genes: tRNA 3'-terminal CCA addition (2); mitochondrial tRNA 3'-end processing (3)
